microRNA set: GO0051262 protein tetramerization
Species: Rattus norvegicus
Database: miEAA, miRWalk GO mature

microRNAs (9):
rno-miR-320-3p rno-miR-30d-5p rno-miR-30c-5p rno-miR-30a-5p rno-miR-378a-3p rno-miR-30e-5p rno-miR-30b-5p rno-miR-133b-3p rno-miR-181a-5p
